Organism: Escherichia coli K-12
Source: Gene Ontology annotations
Aspect: molecular function
Evidence codes: IBA biological aspect of ancestor; IDA direct assay; IEA electronic annotation

Genes annotated directly (3):
- cysK: enables, IDA PMID:338862; IDA PMID:8663055; IEA; IBA
- cysM: enables, IDA PMID:16546401; IEA; IBA
- yhfS (putative aminotransferase YhfS): enables, IBA

GO term: cysteine synthase activity
Catalysis of the reaction: O3-acetyl-L-serine + hydrogen sulfide = L-cysteine + acetate.
Identifier: GO:0004124
Synonyms: cysteine synthase activity, acting on O-acetyl-L-serine
Parent terms: is a transferase activity, transferring alkyl or aryl (other than methyl) groups
